Gene group: RAB11 binding domain containing (RAB11FIP)
Species: Homo sapiens
Database: HGNC gene groups
Description: References: PMID:19754446, PMID:14532427.
Identifier: HGNC group 1623

Members (5):
- RAB11FIP4 (RAB11 family interacting protein 4)
- RAB11FIP2 (RAB11 family interacting protein 2)
- RAB11FIP3 (RAB11 family interacting protein 3)
- RAB11FIP1 (RAB11 family interacting protein 1)
- RAB11FIP5 (RAB11 family interacting protein 5)
